Organism: Homo sapiens
Source: Enrichr library Rare Diseases AutoRIF Gene Lists
Set type: genes associated with a disease
Resource: https://amp.pharm.mssm.edu/geneshot/

Genes (40):
ABO ALX1 BCR BMPR1A BOLL C3 CHD7 CRX DPT HPD KY LAT LEF1 MITF NODAL OTX2 PAX2 PAX6 POLE PORCN PTCH1 REN RPE SH3PXD2B SMO
SOX11 SOX2 SOX4 TAFAZZIN TEAD1 TFAP2A TFAP2C TFEC TIMP3 VAX1 VAX2 WWTR1 YAP1 ZEB2 ZIC2

Set: Coloboma of choroid and retina
